Set: Supplemental somatosensory area, layer 6b
Species: Mus musculus (genes given as human orthologs)
Database: Harmonizome dataset Allen Brain Atlas Adult Mouse Brain Tissue Gene Expression Profiles
Set type: tissue
Association: gene-tissue associations by differential expression of gene across tissues
Measurement: gene expression by in situ hybridization

High expression (867):
IGSF6, PPWD1, TXNDC15, RTN4, ZC3H14, MEAF6, INSIG2, CLIC5, MTX1, LNX1, FGR, GNG2, CRYGS, WARS2, IFNK, GTPBP3, GPR21, ATP1B1, MED10, PRRT3, GNB4, MYOF, OCRL, VIPAS39, POLL,
BRD7, SPIRE1, CRACR2A, C11orf97, PDGFA, RFC2, STXBP5, SYT12, L3MBTL3, PAX4, ZNHIT2, OR7C1, MCUR1, LENG9, GTSF1, POPDC3, HS3ST2, JCAD, HAUS6, SEPTIN7, IL12RB2, PABPC5, ASH1L, TBCCD1, RUFY4,
MICAL1, EFR3A, PDC, SLC25A44, SLC10A7, C10orf90, SGTB, KIAA0319, AMBRA1, KCTD10, INS, LPCAT3, PHF14, DAB2IP, SAMD15, MERTK, NPEPL1, ZNF777, TSGA13, SLC35F3, NANOS2, CDC14B, MMADHC, PAICS, MUC20,
ATOH8, GRPEL2, NT5C, GIPR, CEP55, BMAL2, B3GNT2, NDFIP2, OMD, EPB41L1, C12orf71, OPRK1, TRPC4AP, OFD1, IER3, NPTX1, TMEM160, TMEM247, MRPS33, PIK3R5, OLA1, SLC30A7, ATP6V1F, CYB5A, PPP4R2,
SAMD4B, ROM1, VIPR1, FYRD1, SAMD7, PDIA5, MATN3, TLE4, MAGEA11, PKD1L1, HGFAC, MTDH, RELL1, P4HA1, GIMAP8, TMEM231, ZNF395, IGSF21, YPEL3, ENTPD5, NEXN, CDPF1, GNG10, TAF11, TMUB2,
ARC, MTA1, WDR46, CLSPN, TMBIM4, SLITRK5, LRRC66, RXFP1, CNEP1R1, DUSP29, INSYN1, FBXO45, CCHCR1, TPD52, CYLD, KAT14, AOPEP, SLC30A4, DNTTIP2, SRR, METTL13, PIH1D1, CPLX3, KCNMB3, CRK,
AFG1L, GPR20, TAS2R14, CHMP6, PRKAG1, ZNF281, LRRN4CL, REEP3, KLF9, TUSC2, SUCLG2, CHST4, PPP1R12A, HACE1, UTS2R, PTPRU, LCORL, CASP7, PCDHA3, RAD18, NEK7, MYCT1, CCKBR, CAV2, GAS2L3,
PRKAR2B, DENND4A, ARHGEF18, GRINA, E2F7, TFDP2, ZNF652, SCN11A, NDST1, MLF2, CUZD1, POLR3A, RYR2, POMGNT2, PPP1R9B, THAP11, PDE7B, SH3GL3, ANKRD26, ZNF830, OAZ3, SMG7, OPN4, SCN8A, PPP1CA,
RNF151, DLGAP3, KCNK2, TFEC, GARRE1, MGAM, DUS4L, IHO1, NTRK3, ABCC1, KCTD14, NECAB3, BBIP1, SEL1L, ZNF366, UMODL1, CYB561A3, ZNF91, SLC37A1, PRKCI, ILF2, SLC12A9, LAG3, BLZF1, TPM3,
JAML, PRSS38, RALB, CRY1, TVP23B, PTK2, IER5L, SLC9A4, FIMP1, SETD4, CACNB4, POLA2, ARHGEF9, GPD2, SI, FGD2, CTCF, DCT, GAB2, TWF2, HOXC11, LARP1, RUNX2, GPR143, CCNG2,
PTGS1, ATP2B2, APH1A, AGER, INHBC, SYNDIG1L, MYOG, DNAH14, ECD, PHF10, CD47, ALDH1B1, WDR45B, TMEM50A, TCTN3, LSM14B, USP1, CCR10, CEBPD, PDPK1, PHF24, ACSS3, GMEB1, C10orf62, TFDP1,
KCTD17, GSTK1, SH3GL2, TRPM8, F2RL1, NUDCD3, CCN2, KRT80, MAD2L1BP, APOBEC2, LYSMD4, AKIRIN1, LPCAT4, ATP6V1D, TMC2, LOC101928220, IFRD1, DDX54, GCNT2, EXOC7, ABCA6, CFLAR, EME1, SERPINI2, MPST,
FANCG, NEURL4, OR2B11, POLR3H, TBR1, SLC10A2, ATF6, ADAM10, PROKR1, LRP3, GPR155, FKBP8, RTN4RL2, GPRC5A, LRRIQ1, VAX2, LRRK2, KCNK15, HRAS, FAM76A, GAPVD1, DSN1, SPG11, YTHDC1, RCCD1,
PLAUR, PRPF39, MACROD2, PRX, RNF130, NUDT14, RDH16, COCH, LDAF1, GAPDHS, NBEA, C6orf15, TLX2, PSD, FOXO3, YWHAE, WNT10A, CBY3, FER1L5, ZNF710, JAGN1, SLC43A3, GHDC, PSMB5, TRIM71,
MIXL1, AP3S1, GMPR2, ZBTB37, ST14, NTNG2, POLR1D, ROCK2, RSF1, GTPBP2, RTL1, MPV17, ITGA7, SLC5A1, PPT1, SRBD1, SERINC2, TREM1, TSPYL5, NCOA3, ACTR1B, RSPO2, ADAM32, XKR7, PPP3R1,
RAPGEF4, LRRC56, XKR5, COL24A1, RHBDL2, CLDN17, CHST6, F7, MTARC2, JDP2, PGAP1, SCEL, B3GALT2, RNF103, TRPV6, HNRNPH2, BLM, BHLHE23, CMKLR1, WSB2, TIMM8B, NDUFS4, PCP4, SLC24A2, CDK5R2,
A1CF, BPIFB4, TET3, ERCC1, NYAP2, LCN6, SRSF7, SATB2, TPPP2, RAC1, RGS12, LRFN2, PCLAF, BACC1, GNAO1, TRIM63, MGST2, MANEA, SEMA4B, RASD2, SFMBT1, AZIN1, GRPR, GDF5, MYADML2,
POLR2F, MAPK11, WDR75, ATP5MF-PTCD1, MCM7, NEURL1B, RTN1, BNIP1, FMC1, ANKRD33B, MPDU1, DRC5, DTX4, RPL21, KCNMB4, NR1I3, KCNRG, CSNK1E, ADSS2, LYZL1, LYAR, AKAP6, NIBAN1, SPIB, TMEM121B,
ARHGEF25, PLEKHG5, NPHP4, ACVR1C, LARS2, GNB5, NIPAL2, KDM4D, ANKZF1, ATP6V1H, KHDRBS3, IRX6, OTC, DHRS9, RAP1GDS1, MBTD1, ENPP6, PTGER2, CDC34, CWC25, PRICKLE3, TYROBP, MYL4, ZIC4, ASB10,
AFAP1L1, RARB, PGLYRP3, CCDC54, PHACTR1, CPB1, GPR35, GNPTAB, MYO3A, RITA1, STOM, LNX2, PSPH, ANKRA2, ZBTB10, RNASE6, CYP8B1, INTS7, PCIF1, TRAPPC6B, IL17RA, SLC12A1, TRIO, MMS22L, SUGCT,
DGLUCY, RASGEF1B, NPM2, PKDREJ, NME6, SLC8A1, EXTL1, PPP6C, GRIP2, OSBPL10, RMND5B, CREB3L4, MTMR7, URB1, OLR1, UBE2Q1, CCL21, VPS8, ACAP2, FSTL3, CASP3, ERAP1, SIKE1, ADGRF3, FOXN4,
EPHA2, SNRPN, RNF138, SLC35F1, FMN2, PHYH, ELK3, LPIN3, KCNJ1, RSPO4, CACNA1B, BOP1, KRT82, GARS1, CADM2, NDEL1, ZKSCAN8, THBS4, GARNL3, CIMIP6, SLC15A4, WDFY2, ALG6, ZBTB17, ATP2A2,
PEX2, SERPINA9, PIWIL1, RYBP, FNTB, MAPK8, CD19, SPC24, PPP6R1, CYRIB, LRRC8E, FBXO47, ADCY2, USP46, SERINC4, CWC22, UFL1, PADI3, FBXL16, DISC1, NCBP3, OTOP1, PIN4, GJB4, DYRK2,
DUSP12, AKNAD1, ZBED3, ETFA, KLF5, ARHGAP23, CHEK2, ZP1, TMEM256, GALNT14, SMIM19, MSTN, TMEM88, TTC9B, GPR158, UGT2B10, ZNF697, USP10, TFEB, PTH2R, RUNX1, FBXO16, IDH3A, TBCD, FABP1,
SORCS3, CDKL5, C8orf34, MTPN, TRDMT1, ZNF236, EPHB6, RGS7BP, NPAS2, PRSS22, THOC1, ADORA2B, PDCD10, LPAR3, LTO1, TXNDC2, FBLIM1, EIF2AK1, ARHGAP25, NDUFC2, TRIM37, APEX2, GTF3C1, GHRL, ZNF280B,
ITGA5, CHIT1, CCNT1, PDLIM1, PLOD2, CPPED1, TRHDE, FGL1, ADGRA2, CDC5L, NXPH2, TANC2, CIMAP1D, SH2D5, IFT22, MACO1, CORO1B, APH1B, PGAP3, CDIPT, KCNT2, GNG12, STK38, MBD3, MALSU1,
WRAP53, ATG16L1, VRK1, ZNF407, USP13, OPN1SW, SERTAD2, BRPF3, ERBIN, DUT, AFG3L2, ZDHHC2, MINDY2, STK26, C5orf52, DDA1, CIPC, CCDC181, LPP, SPSB3, DMC1, GPD1, SERP2, OPN1LW, OOEP,
SLC39A1, FBXL3, R3HDM4, FPGT, TP53INP1, SNX5, ESRP1, TRAPPC1, MARS2, IGFBP4, FBXO9, NETO2, APOM, FBXO27, POP4, PPP1R15B, KRIT1, GFRA2, SFRP4, ATP2B1, FHL5, MINDY1, PDZD11, IER5, DNASE2B,
KLHL27, BAG5, NUSAP1, PODN, WNT11, SSBP3, FKTN, ATP5MK, PDE4A, SSR3, ENTPD7, DYNLT5, THOC3, CENPH, ZNF469, AMZ1, ZNF169, GAL3ST1, AMFR, C1orf210, SMAP1, STK32C, CNIH4, TRMT61A, ARPP19,
KDM7A, TAS2R4, PTEN, TENT2, CACNB1, ABCB9, PXMP2, SPPL2C, DCAF12, MORC2, NLRP12, LRRC38, EIF4G3, RUBCN, PCNX1, ODAD3, AGA, SBSN, SHB, TRIM45, SPATA31F1, PRSS16, UTP4, PCDHA7, TNPO2,
COL20A1, FAM3B, API5, FUT1, LEPR, PABPN1L, ZSWIM6, APBB1IP, CLCN3, CHSY3, KIF16B, TBC1D8, BCL2L11, TBC1D24, PTK7, OR11L1, ABCD2, SERPINB8, METAP2, ANKEF1, SCUBE2, HOXD4, FBXL21P, ATP4A, OXCT1,
HNMT, NRAS, TMEM178A, SLC25A14, SYTL2, TAPBP, FBXO42, AP5M1, YJU2, PIK3AP1, SSX2IP, SLC1A2, NPPC, CNPY4, CSNK1D, RNF126, PPIC, GK, ZNF846, FBXO43, ZNF76, MICU1, MTUS2, NSMCE4A, CCDC166,
GALK2, LRRC32, SERPINA7, HOXA6, BRI3, CFP, GFOD1, ZDHHC9, ANKRD27, ACTN1, TBCE, MVD, ZNF668, RNF167, CPA5, ERBB3, PDE1A, KIFAP3, YEATS4, GSDMA, ABCA8, FDFT1, NUCKS1, TPK1, CCNE1,
FANCD2, IFFO2, UCP1, CDK9, AQR, LMNB2, CXXC5, LACC1, PRR15L, STMN1, ERCC5, COBLL1, LGI1, SLC30A5, EIF2S1, GPRIN3, TTC28, PDRG1, BPIFB2, KLRD1, SYNPO, LMBRD1, PLA2G4F, OR1J1, DNAL4,
SF3B5, IGF2BP2, COMMD4, PRKCB, SYNPR, ZNF32, PTPRT, LARP4B, CIT, DGKH, GSC2, FAM124A, CDHR3, ARFRP1, SERPINA5, NAT2, PBX1

Low expression (713):
RPS7, CDHR2, CAPRIN2, NECTIN1, TTPA, NAA80, WDR31, THUMPD1, MFSD6L, NUP58, AHCY, IL13RA1, PPP4C, RIT2, TRIM31, NUDT4, TRIM68, SYAP1, TMEM106C, FKBP11, SMPD2, HDC, CKAP2L, ALDH1A2, C6orf120,
MTNAP1, MFNG, RNF216, LCT, DHRS7C, PALM2AKAP2, CENPN, MAP3K20, RASIP1, VWA5A, AMPD3, GPN3, IQCF1, MAP7D3, CHPT1, ZNF778, SLC12A3, SBK3, GFRAL, CMA1, BRF2, ELOVL3, HCN4, ITGB3BP, AMY2B,
TMEM184B, STAT3, BCS1L, SCAMP4, REPS1, ZPR1, C19orf38, RERE, C1GALT1, UTF1, TNIP3, CMTM8, TMEM80, FSIP2, MRPL32, SMU1, SCARB1, TOR4A, ANGPTL4, DPPA4, NT5C3A, YOD1, KLHL34, G3BP1, ZNF182,
MC3R, GPC6, KNDC1, SPMAP2L, CSK, CMPK2, SKIDA1, XAB2, FAM89B, TMEM106A, PPIB, FRS2, ARRDC1, TAF15, SFR1, SLC5A9, CELA1, IVD, SLC35E1, NEU2, ENOX2, S100A3, PAPPA2, AQP7, RPN1,
RSPH3, PIP5K1B, TARS1, ITIH5, UNC13C, FBXW10, DOK7, TSPAN8, TIE1, WBP4, KIAA0040, CD200, ERAS, HADH, MOGAT2, PEX3, FKBP9, AXIN1, CRYBA2, BICC1, RFX3, POU4F1, LOXL4, CTSS, SASS6,
RPTN, CARMIL2, PDIA6, PALB2, CHTF18, ARHGEF26, FGD1, EIF4A3, IMPG2, FBXO28, SLC15A3, C20orf141, BRIX1, RHOC, SLC22A13, KCNQ1, MMP3, CHAD, HDHD2, RTL8C, GJA5, STON1, SPARC, TMCO1, MYH13,
MTSS1, PGF, IL2RA, INKA1, ZBTB49, HAUS1, LZTFL1, ADH7, CDH22, WDFY1, GULP1, ART4, TRIM9, SLC9A8, JARID2, GPC4, SMIM3, MYCBPAP, NXNL2, RAB3GAP2, ZNF687, FABP12, RUSF1, CLDN12, SCRN2,
IRS2, RPS17, CDC20, STX16, PAX9, PYGB, NUDCD2, PGLYRP1, SLC16A4, GZMK, KIAA1217, SPINT2, SLC29A4, UCK1, TLCD3B, CLPB, KCNE4, LBX1, ARMH4, CALHM4, MARCHF8, EFEMP2, STIP1, TPCN2, KYAT1,
ARID5B, ZNF24, MAGED2, WDR5B, SLC28A2, TRIM25, TSR2, SMC5, CTF1, IL17RC, GOLPH3L, MCC, C2orf42, NKIRAS2, SMAD6, TMX1, ESCO2, ZIC5, PRRX2, MASP2, SPATA20, GTPBP10, CYP51A1, ATP1B2, SCP2,
HDAC6, CFAP126, RARRES2, MEX3D, PGGHG, COPG2, LILRB4, TM9SF4, TMEM234, MAVS, CDKL1, MUM1, TAS1R3, PLAAT3, SPIC, PACSIN2, TMEM145, ZBTB7B, LHX5, DYNLT1, RFX2, ANKAR, UBE2V1, ASCL1, ABCA12,
PDLIM4, SNX4, ARFGEF3, SCFD1, PRKAR1A, TCL1A, HEPACAM2, INTS4, FGD6, SEC22A, COL13A1, KPRP, CYB561D2, IL4, ANKRD23, FARS2, INSL5, RAB13, VPS35L, SUV39H2, STC1, HERC3, BICRA, IL1R2, MTM1,
TCF7L1, BTNL2, NDUFAF1, CMAS, ANKRD33, SLC35A3, SLC16A12, PCBD1, STAT1, MMP2, ANKMY2, SLC13A3, TST, PAH, LGALS3, MT-ND3, HUS1, CHAF1A, KIRREL2, BAIAP2L1, EXO5, PRKAG3, HIBCH, TRAF4, PSENEN,
KRCC1, YWHAH, OR11A1, RWDD2B, ZNF276, TRIP4, EVA1A, TMEM35A, SSC4D, OSTC, PRXL2B, BCL6, F2, PLA2G4A, TOM1, ATPSCKMT, SLC38A4, PRDM14, TTC34, DPH2, TMTC4, KCNE3, SLC12A8, VIM, SULT6B1,
FCHSD1, STYXL1, ASB1, EDDM3B, TMEM218, PLP2, PNMA8B, CACYBP, THEM5, ZNF558, CCNDBP1, EFEMP1, CRISPLD2, AK1, HDGF, WBP1, PHOX2A, RBM27, CRLF2, PARP10, TSN, SYNGR4, GRHPR, GABRP, MPEG1,
CDH23, CD200R1, ADCYAP1, CD320, FCRLA, S1PR2, DGAT1, SRP19, PLAAT1, SPMAP1, RBP1, VPS53, HARS2, TINAGL1, PIEZO1, JUN, CLHC1, PRSS27, SMG9, FBN1, PLA2G2E, MARF1, WFIKKN2, TMEM8B, FAU,
TRMU, DPEP1, ALDH9A1, GLI2, MTIF3, ARMCX6, FTCD, GABRG1, CLCN7, RMP64, GRHL2, DERA, GJB6, NDRG2, NPHP3, ATG2B, PHF2, PODXL2, JUNB, RHEBL1, LAPTM4A, PCDHGA6, FIGN, RASA1, PDIK1L,
TNXB, TSLIG3A, LRP2BP, GLDN, DISP2, MLF1, ITGB5, MTHFD2, CELSR3, SMOC1, ODAD4, PTTG1IP, ILF3, LEMD2, KAT5, TADA2B, ENDOG, SLC26A6, ZNF205, GJA1, COPE, CAMK2D, LONP2, MAPK3, SLC11A2,
CSF2RA, LRRK1, HAUS7, RAX, CMKLR2, SMG1, TRIM32, RBM17, PCGF2, NTNG1, CYP4F12, KCNE2, SLC39A6, CPSF2, TMED4, KPNA4, MTOR, CCDC13, KLRG2, MFSD2A, FDPS, TCF15, DECR1, MICB, KIAA1328,
TCAF2, NUDT11, HNRNPD, RING1, MCM8, TRIM56, RREB1, LETMD1, GLI1, ALDH1L1, CCN5, BLTP2, C3orf52, DDX47, APOA2, EPO, KHDC4, EYA2, TIFAB, PLXNB2, TUBG2, KDM6B, MGMT, ADCY8, SLC7A6,
CACUL1, LRFN5, EP400, ATP13A2, KRT81, YARS1, ERMAP, SOX15, LCP2, RAD9A, MCPH1, TTC4, MPG, LY6G6C, KCTD4, H2BC4, EIF2AK4, APOOL, SLC35D1, KRTCAP3, ASB6, AHCYL2, ADAMTS14, LANCL1, RESP18,
STK32B, FCER1G, CDC7, CHMP4C, TBX2, ZFHX4, DNAI4, KCNB2, KDM5D, LINGO4, CACNA1C, DDX17, F2R, REEP4, NECAP1, SNX32, LYG1, ERICH6B, TOMM40L, PIEZO2, LDOC1, LPIN1, SH2D7, GNRHR, C2,
CSNK2A1, DYRK1A, TIMP2, N4BP2, HMGA1, STBD1, KIF2C, DPYSL2, TMEM14C, CFAP161, RARA, NDN, PGCKA1, BEX3, ELOVL4, SNAPC4, PPP2R1A, LRRN2, YPEL4, CRAMP1, TMEM45A, HMOX2, LSM3, CPSF1, TAFA5,
SREBF1, EFR3B, AGFG2, ARHGAP21, CACHD1, CNOT9, CRPPA, PPP2R5D, PIGN, ICMT, SLC9A1, ARHGAP12, MRAP2, AUH, FASTKD1, CFH, PLIN4, CTIF, VAMP1, GRM6, KLF2, VCP, SEC14L4, HTR2C, BBS5,
TCHP, SLC44A4, PITPNM1, GUF1, CPXCR1, PPY, DPYSL5, CHP2, TSPO, NR2C2AP, SERPINF1, SRPRA, INTS8, ERMARD, SHD, PSPC1, ABHD11, PLEKHG6, ASF1A, MACROH2A2, HYAL1, HAP1, BCL2L1, NDST4, LPCAT2,
NAA30, NEK4, LEFTY1, ATRAID, GRK2, ZNG1A, NHERF1, HOXA10, INCENP, UPF1, RPS26, RRM2B, DMWD, SLC39A13, SEC24C, PGK2, PRKAR2A, KPNA7, CARMIL3, MITD1, NAP1L5, GPR108, ST7, FZD5, CSNK1G2,
CD74, MARK4, TAF4, DUSP2, SCAMP1, PSME3, ATIC, FNBP1, MACROD1, ZSWIM5, PCDHGC3, NEK8, TMEM185B, SARNP, MIA2, TTK, UBQLN1, RGL3, ETNPPL, HNF1B, PDGFB, USH2A, SERP1, LOC728392, MRPS15,
FGF18, SURF4, EIF3K, BTD, SLC23A2, LILRA5, FZD1, DLK1, FZD8, RBM34, SH2B2, CFAP95, HADHB, CITED1, PRPF38B, MOB3B, SPINK8, MKRN2OS, KCNN3, ACAT1, SLC2A4, RPS15A, CCDC77, DEUP1, CDC73,
DIAPH1, CLDN6, CAB39, CLUH, MICALL2, SEMA4G, TNPO3, SFRP2, GSTA3, RNF8, FERMT3, TMUB1, TMPRSS11F, IPO4, CSDC2, STK33, TRAP1, ZNF444, DNAH8, CD83, ATG3, MYL9, NEFH, NEU1, TMX4,
PTGFR, FAN1, GLUD1, ATP5F1A, APOL6, PPOX, CD8B, FASTKD3, LRIG1, BTBD3, LRRN4, PUF60, PHKA1
